Organism: Homo sapiens
Source: Harmonizome dataset DisGeNET Gene-Disease Associations
Set type: disease
Association: gene-disease associations curated from genetic association studies
Measurement: genetic association by data aggregation from genome-wide association and other genetic association studies

Genes (73):
RANGAP1, MAPK1, EP300, MID1, IFNA13, RAF1, PIK3CA, UVRAG, IL6, CD68, EPHB2, GLI2, NRAS, PCYT1A, ZHX2, EGFR, HDGF, CD163, IL1A, FGFR2, MAP3K20, S100A1, OCM, ROS1, BRAF,
DYNC1I1, CD19, KRAS, PRKCD, MAP2K1, UGT8, QTRT1, IFNA1, USP14, S100B, MAP2K7, PHF20, JAG2, CD1A, LMTK2, PIK3CG, INSIG2, TP63, INHBB, CLEC1B, PORCN, DLX5, SEM1, ECD, AKT1,
CKAP4, ANOS1, SNX3, RPE65, PIK3CB, TP53, IGF2, CCL18, CD274, GLI3, DLX6, SPP1, TNF, FGFR1, PLAA, EPS15L1, TGFB1, IL1B, CDH3, BHLHA9, AR, PIK3CD, WNT10B

Gene set: Split Foot
A condition in which middle parts of the foot (toes and metatarsals) are missing giving a cleft appearance. The severity is very variable ranging from slightly hypoplastic 3rd toe over absent 2nd or 3rd toes as far as oligo- or monodactyl feet. (Human Phenotype Ontology, HP_0001839)
Link: https://www.disgenet.org/browser/0/1/0/C2910315
